cicatricial pemphigoid
Homo sapiens, Alliance of Genome Resources disease annotations

A pemphigoid that is characterized by skin lesions and scaring and located in mucous membranes and located in skin.

Identifier: DOID:11656
Synonyms: benign mucosal pemphigoid; benign mucosal pemphigoids; benign mucous membrane pemphigoid; benign mucous membrane pemphigoid with ocular involvement; cicatricial pemphigoid with ocular involvement; mucous membrane pemphigoid
Parent terms: is a pemphigoid; is a conjunctival disease
Evidence codes: IAGP association of genotype and phenotype; IEP expression pattern

Associated genes (5):
- CLU (clusterin): marker, IEP PMID:12036968
- HLA-DQB1 (major histocompatibility complex, class II, DQ beta 1): implicated, IAGP PMID:9683867; IAGP PMID:9008223
- HLA-DRB1 (major histocompatibility complex, class II, DR beta 1): implicated, IAGP PMID:9683867; IAGP PMID:8052655
- IL1RN (interleukin 1 receptor antagonist): marker, IEP PMID:11448121
- TNF (tumor necrosis factor): marker, IEP PMID:7750940
